Relations of Homo sapiens NUB1 in curated interaction databases, through Pathway Commons

NUB1 interacts with AIPL1 (BIND/IntAct/BioGRID/HPRD) [PMID 12374762, 15081406, 15180275, 22347407]; CCDC12 (BioGRID) [PMID 33961781]; CFTR (IntAct) [PMID 36012204]; COPB1 (BioGRID) [PMID 21988832]; CUL4A (BioGRID) [PMID 32235678]; DISC1 (IntAct) [PMID 31413325]; ECT2 (BioGRID) [PMID 22990118]; EGLN3 (BioGRID) [PMID 26972000]; EP300 (BioGRID) [PMID 33742100]; FANCA (BioGRID) [PMID 14499622]; FAT1 (BioGRID) [PMID 22347407]; GSK3B (BioGRID) [PMID 22965877]; HNRNPH1 (BioGRID) [PMID 26760575]; HSPA4 (BioGRID) [PMID 18408180]; HTT (IntAct) [PMID 17500595]; LCN8 (BioGRID) [PMID 33961781]; LRRK2 (IntAct) [PMID 31046837]; MAPT (BioGRID) [PMID 22965877]; NEDD8 (IntAct/BioGRID/HPRD) [PMID 11259415, 11585840, 12816948, 16503656, 16877356, 17549501 and 3 more]; NPLOC4 (BioGRID) [PMID 35831314]; PLEKHA4 (BioGRID) [PMID 31091453]; PRKN (BioGRID) [PMID 35256949]; PSMB4 (BioGRID) [PMID 16707496]; PSMC5 (BioGRID) [PMID 35271311]; PSMD2 (BioGRID) [PMID 22434192].
NUB1 interacts with PSMD4 (BioGRID/HPRD) [PMID 11585840, 16171779, 22434192, 27214791]; RNF168 (IntAct/BioGRID) [PMID 26496610]; SEM1 (IntAct/BioGRID) [PMID 24811749]; SEMA4C (BioGRID) [PMID 33961781]; SF3B4 (IntAct/BioGRID) [PMID 25416956]; SFN (IntAct/BioGRID) [PMID 36931259]; SNCAIP (BioGRID) [PMID 16877356, 17549501]; SOX2 (BioGRID) [PMID 34732716]; SQSTM1 (BioGRID) [PMID 31691796]; TERF1 (IntAct/BioGRID) [PMID 27214791]; TP53 (BioGRID) [PMID 20101219]; TRIM25 (BioGRID) [PMID 29117863]; TRIM67 (BioGRID) [PMID 36215168]; UBB (BioGRID) [PMID 35271311]; UBC (BioGRID) [PMID 23649778]; UBD (BioGRID/HPRD) [PMID 14757770, 16707496, 22434192, 25422469, 33961781]; UBE2K (BioGRID) [PMID 16877356]; UFD1 (BioGRID) [PMID 24019527, 35831314]; VAV1 (IntAct/BioGRID) [PMID 28514442, 33961781]; VCP (BioGRID) [PMID 24019527, 24100225]; YWHAB (IntAct/BioGRID) [PMID 36931259]; YWHAE (IntAct/BioGRID) [PMID 36931259]; YWHAG (IntAct/BioGRID) [PMID 36931259]; YWHAH (IntAct/BioGRID) [PMID 36931259]; YWHAQ (IntAct/BioGRID) [PMID 36931259].
NUB1 interacts with YWHAZ (IntAct/BioGRID) [PMID 36931259]; ZRANB1 (BioGRID) [PMID 35944360].
NUB1 is in a complex with NEDD8 (CORUM) [PMID 24019527]; NPLOC4 (CORUM) [PMID 24019527]; UFD1 (CORUM) [PMID 24019527].